positive regulation of cell cycle
Xenopus tropicalis, Gene Ontology annotations

Any process that activates or increases the rate or extent of progression through the cell cycle.

Identifier: GO:0045787
Synonyms: positive regulation of cell cycle progression; positive regulation of progression through cell cycle; up regulation of progression through cell cycle; up-regulation of progression through cell cycle; upregulation of progression through cell cycle
Parent terms: is a positive regulation of cellular process; is a regulation of cell cycle
Regulates: positively regulates cell cycle
Child terms with annotated genes: positive regulation of mitotic cell cycle (20); positive regulation of meiotic cell cycle (5); positive regulation of cell cycle process (38)
Aspect: biological process
Evidence codes: ISS sequence or structural similarity

Genes annotated directly (1):
- cited2 (Cbp/p300-interacting transactivator, with Glu/Asp rich carboxy-terminal domain, 2): acts upstream of or within, ISS

Further genes annotated to more specific terms (42):
anapc11, anapc5, anapc7, ankib1, aurkb, btc, ccdc57, ccnd1, ccndx, ccne1, ccne2, cdc14a, cdc14b, cdc16, cdc23, cdc25a, cdc25b, cdc25c, cep120, cspp1, cul3, dbf4, dbf4b, dyrk3, igf2,
igf3, map10, mdm2, mdm4, mtbp, ndc80, pagr1, plk4, ppp1r35, rcc2, ripply2, rock2, rrm1, sack1d, stra8, tgfa, XB5832479
